Set: GOBP_PYRIMIDINE_DEOXYRIBONUCLEOTIDE_BIOSYNTHETIC_PROCESS
Species: Mus musculus
Database: MSigDB 2026.2.Mm, GO biological process
Description: pyrimidine deoxyribonucleotide biosynthetic process
Exact source: GO:0009221

Members (15):
- Cdadc1 (cytidine and dCMP deaminase domain containing 1)
- Cmpk1 (cytidine/uridine monophosphate kinase 1)
- Cmpk2 (cytidine/uridine monophosphate kinase 2)
- Dctd (dCMP deaminase)
- Dtymk (deoxythymidylate kinase)
- Dut (deoxyuridine triphosphatase)
- Nme1 (NME/NM23 nucleoside diphosphate kinase 1)
- Nme2 (NME/NM23 nucleoside diphosphate kinase 2)
- Nme3 (NME/NM23 nucleoside diphosphate kinase 3)
- Rrm1 (ribonucleotide reductase M1)
- Rrm2 (ribonucleotide reductase M2)
- Shmt1 (serine hydroxymethyltransferase 1 (soluble))
- Tbpl1 (TATA box binding protein-like 1)
- Tk1 (thymidine kinase 1)
- Tyms (thymidylate synthase)
